Organism: Homo sapiens
Source: miEAA, NPInter precursor

microRNAs (1):
hsa-mir-24-1

microRNA set: CHCHD2
